CTP metabolic process
Xenopus tropicalis, Gene Ontology annotations

The chemical reactions and pathways involving CTP, cytidine triphosphate.

Identifier: GO:0046036
Synonyms: CTP metabolism
Parent terms: is a nucleoside triphosphate metabolic process; is a pyrimidine ribonucleoside triphosphate metabolic process; is a pyrimidine ribonucleotide metabolic process
Child terms with annotated genes: CTP biosynthetic process (13); CTP catabolic process (1)
Aspect: biological process
Evidence codes: IBA biological aspect of ancestor

Genes annotated directly (2):
- entpd4 (ectonucleoside triphosphate diphosphohydrolase 4): involved in, IBA
- entpd7 (ectonucleoside triphosphate diphosphohydrolase 7): involved in, IBA

Further genes annotated to more specific terms (13):
- ctps1 (CTP synthase 1)
- ctps2 (CTP synthase 2)
- LOC116407971
- nme2 (NME/NM23 nucleoside diphosphate kinase 2)
- nme3 (NME/NM23 nucleoside diphosphate kinase 3)
- nme4 (NME/NM23 nucleoside diphosphate kinase 4)
- nme5 (NME/NM23 family member 5)
- nme6 (NME/NM23 nucleoside diphosphate kinase 6)
- nme7 (NME/NM23 family member 7)
- nme9 (NME/NM23 family member 9)
- uck1 (uridine-cytidine kinase 1)
- uck2 (uridine-cytidine kinase 2)
- uckl1 (uridine-cytidine kinase 1-like 1)
